Abnormalities, Drug-Induced
Rattus norvegicus, Rat Genome Database disease ontology annotations

Congenital abnormalities caused by medicinal substances or drugs of abuse given to or taken by the mother, or to which she is inadvertently exposed during the manufacture of such substances. The concept excludes abnormalities resulting from exposure to non-medicinal chemicals in the environment.

Identifier: DOID:9007828
Synonyms: Drug-Induced Abnormality
Parent terms: is a Congenital Abnormalities
Evidence codes: ISO sequence orthology

Genes annotated directly (5):
- Rhoa (ras homolog family member A): ISO from CTD PMID:25783350
- Wnt11 (Wnt family member 11): ISO from CTD PMID:25783350
- Cat (catalase): ISO from CTD PMID:21252394
- Crbn (cereblon): ISO from CTD PMID:27751757
- Ephx1 (epoxide hydrolase 1): ISO from CTD PMID:2336087
